Organism: Rattus norvegicus
Source: Rat Genome Database disease ontology annotations
Evidence codes: ISO sequence orthology

Genes annotated directly (3):
- Grin2a (glutamate ionotropic receptor NMDA type subunit 2A): ISO from CTD PMID:23933820
- Mfsd2a (MFSD2 lysolipid transporter A, lysophospholipid): ISO from CTD PMID:26005865
- Ttpa (alpha tocopherol transfer protein): ISO from CTD PMID:10896705

Further genes annotated to more specific terms (173):
Aars2 Abca2 Abca4 Abcd4 Actb Actl6a Adamtsl2 Adcy5 Adgrv1 Aldh18a1 Aldh7a1 Als2 Ankrd11 Ap4e1 Arfgef1 Armc3 Atm Atp13a2 Atp1a3 Atp7b Bcorl1 Bdp1 Bicd2 C1h19orf12 Cacna1a
Cacna1g Capn1 Cdh18 Cdk5rap2 Chchd10 Chd2 Cln5 Cnot1 Cntnap2 Coq8a Cplane1 Cpt2 Csnk2a1 Ctnnb1 Dmd Dmxl2 Ebf3 Echs1 Efl1 Ehmt1 Eif2ak1 Eif2ak2 Elovl4 Elovl5 Ercc4
F5 Fa2h Fam13a Fbn2 Fitm2 Flvcr1 Fmr1 Foxp2 Fus Gatm Gjb2 Gnai1 Gnal Gnao1 Gnb1 Hars1 Hgsnat Htra1 Il12rb2 Irf2bpl Itpr1 Itsn2 Kcnb1 Kcnc1 Kcnc3
Kmt2a Kmt2b Kmt2d Lama2 Lrp5 Lztr1 Madd Magel2 Mapk8ip3 Mbd5 Med12 Mef2c Mettl23 Mre11 mt-Nd4 Mto1 Myh7 Myo7a Myorg Neb Nexmif Npc1 Nrxn1 Nsd2 Ntng2
Nudt2 Nus1 Ophn1 Pak1 Pde8b Phip Pmm2 Pmpca Pmpcb Pnpla6 Polg Polr2a Polr3a Polr3b Pou3f3 Ppp2r5c Prickle2 Prss12 Prx Rab11a Rab3a Rai1 Rere Rnaseh1 Rock1
Rrm2b Rtn4ip1 Ryr1 Sacs Satb1 Sbds Scn2a Scn8a Sel1l Set Setd1a Setx Shank3 Skor2 Slc17a5 Smc1a Smpd4 Snapc4 Spast Spg11 Spop Sptbn1 Srpx2 Stub1 Surf1
Syncrip Syne1 Synj1 Tafazzin Tanc2 Tango2 Tardbp Tbc1d24 Tcf3 Thap1 Tmtc4 Tnrc6b Ttc19 Ttn Tubb4a Twnk Ube3c Unc13a Upb1 Wars1 Washc5 Ywhaz Zfp142

Disease: speech disorder
A communication disorder that involves difficulty with the act of speech production.
Identifier: DOID:92
Synonyms: aprosodia; Aprosodic Speech; cluttering; dysglossia; dyslalia; rhinolalia
Parent terms: is a communication disorder
Child terms with annotated genes: AGAT deficiency (1); neurodevelopmental disorder with microcephaly, absent speech, and hypotonia (1); neurodevelopmental disorder with hypotonia, stereotypic hand movements, and impaired language (2); neurodevelopmental disorder with speech impairment and dysmorphic facies (1); Popov-Chang syndrome (1); progressive ataxia absent speech neurodevelopmental disorder with poor growth and dysmorphic facies (1); Vissers-Bodmer syndrome (1); speech-language disorder-1 (3); articulation disorder (119); echolalia (20); mutism (16); Neurodevelopmental Disorder with Impaired Speech and Hyperkinetic Movements (1); DEVELOPMENTAL DELAY, IMPAIRED SPEECH, AND BEHAVIORAL ABNORMALITIES (2); Okur-Chung Neurodevelopmental Syndrome (1); Focal epilepsy with speech disorder and with or without impaired intellectual development (4); NEURODEVELOPMENTAL DISORDER WITH HYPOTONIA, IMPAIRED SPEECH, AND BEHAVIORAL ABNORMALITIES (1); neurodevelopmental disorder with microcephaly and speech delay, with or without brain abnormalities (1); GLOBAL DEVELOPMENTAL DELAY WITH SPEECH AND BEHAVIORAL ABNORMALITIES (2); NEURODEVELOPMENTAL DISORDER WITH DYSMORPHIC FACIES, IMPAIRED SPEECH, AND HYPOTONIA (1); NEURODEVELOPMENTAL DISORDER WITH BEHAVIORAL ABNORMALITIES, ABSENT SPEECH, AND HYPOTONIA (3); NEURODEVELOPMENTAL DISORDER WITH ABSENT SPEECH AND MOVEMENT AND BEHAVIORAL ABNORMALITIES (1); ROLANDIC EPILEPSY, INTELLECTUAL DISABILITY, AND SPEECH DYSPRAXIA, X-LINKED (1); DEVELOPMENTAL DELAY, IMPAIRED SPEECH, AND BEHAVIORAL ABNORMALITIES, WITH OR WITHOUT SEIZURES (3)
